Compound: MEDRONIC ACID
Species: Homo sapiens
Database: Probes & Drugs

Targets (6):
- FBXO3 (F-box protein 3): biochemical pActivity 5.2
- HSD17B10 (hydroxysteroid 17-beta dehydrogenase 10): biochemical pActivity 5.2
- KDM4E (lysine demethylase 4E): biochemical pActivity 6.45
- MAPK1 (mitogen-activated protein kinase 1): biochemical pActivity 5.45
- MMP2 (matrix metallopeptidase 2): biochemical pActivity 4.31
- THRB (thyroid hormone receptor beta): biochemical pActivity 4.15
